# TRAPP complex

Organism: Candida dubliniensis CD36
Source: Gene Ontology annotations
Aspect: cellular component
Evidence codes: IEA electronic annotation

A large complex that acts as a tethering factor involved in transporting vesicles from the ER through the Golgi to the plasma membrane. A TRAPP (transport protein particle) complex has a core set of proteins which are joined by specific subunits depending on the cellular component where a given TRAPP complex is active.

Genes annotated directly: part of, IEA (4):
- CD36_02010 (TRAPP subunit)
- CD36_17500 (TRAPP complex core subunit)
- CD36_35292 (TRAPP subunit)
- CD36_83040 (TRAPP subunit)

Identifier: GO:0030008
Synonyms: transport protein particle; transport protein particle complex
Parent terms: is a vesicle tethering complex; is a intracellular protein-containing complex
